# guanine salvage (GO:0006178)

Organism: Mus musculus
Source: miEAA, GO Annotations indirect mature

microRNAs (3):
mmu-miR-19b-3p, mmu-miR-24-3p, mmu-miR-301b-3p
